# alpha-1,3-mannosylglycoprotein 4-beta-N-acetylglucosaminyltransferase activity (GO:0008454)

Organism: Mus musculus
Source: miEAA, GO Annotations indirect mature

microRNAs (6):
- mmu-miR-125a-5p
- mmu-miR-125b-5p
- mmu-miR-188-5p
- mmu-miR-26a-5p
- mmu-miR-351-5p
- mmu-miR-670-5p
